Organism: Xenopus laevis
Source: Alliance of Genome Resources disease annotations
Evidence codes: IEA electronic annotation

Associated genes (1):
- dpagt1.L (dolichyl-phosphate (UDP-N-acetylglucosamine) N-acetylglucosaminephosphotransferase 1 (GlcNAc-1-P transferase) L homeolog): implicated via orthology, IEA based on DPAGT1 (Hsa)

Disease: congenital myasthenic syndrome 13
A congenital myasthenic syndrome characterized by autosomal recessive inheritance of proximal muscle weakness, decremental response to repeated nerve stimulation in EMG studies, and favorable response to acetylcholinesterase inhibitors that has material basis in compound heterozygous mutation in the DPAGT1 gene on chromosome 11q23.
Identifier: DOID:0110676
Synonyms: CMS13; CMSTA2; congenital myasthenic syndrome 13 with tubular aggregates; congenital myasthenic syndrome with tubular aggregates 2
Parent terms: is a autosomal recessive disease; is a congenital myasthenic syndrome
